Organism: Homo sapiens
Source: ChEA3 tissue library, cervix
Content: genes co-expressed with the factor in samples of this tissue

Co-expressed genes (300):
COL26A1, RIMS3, RP11-15H7.2, RP11-47A17.2, RPE65, ALDH4A1, CES5AP1, ISYNA1, PRRT4, CACNA2D2, SOX8, NKX2-5, SLC8A2, SOX2, HOXD1, CBLN1, ENTREP2, DASS-161H22.6, GLI1, PHLPP1, TMEM88, CCT7P2, SPRY1, HMGB3P18, NKAIN1P1,
LRRC53, PAX2, ACTG1P22, NALF2, AC255361.1, CA8, TP53TG3B, RP11-165D20.1, LIN28B, KAAG1, CH17-13I23.1, OTOL1, GAP43, GPC3, BEND4, RP11-81H14.4, LDHBP3, HABP4, OR8A1, USP44, RAB39B, SERTAD2, TMEM179, CAMKV, AC092013.1,
GPC4, AC133551.1, SPMIP2, ANKRD1, KLHDC8A, TP53TG3F, AC243734.1, NF1P8, DRD5P2, RNASEH1P1, MLLT10P2, RP11-510P12.1, RP11-404K5.1, MED15P8, GRID2, DIRAS1, RP11-763B22.7, GABRD, IGHV2OR16-5, ZNF705CP, KLF2P1, SYT3, KLF14, SRXN1, DUX4L19,
DCDC2, CLUHP4, PHF21B, MAGEA5P, POM121L2, RP11-129H15.1, VAX1, GATA4, RGS4, MAGEA4, TSEN34, ZNF705D, FAM90A7, HSPA1B, DKKL1, MKNK2P1, RP5-961K14.1, RP11-191H23.1, RP5-1033K19.2, UBC, NPPC, CH507-236L23.2, CH507-338C24.2, NLRP4, HMX1,
MAGEA2, ZSCAN1, VPS37D, OLFM2, SCG2, ELOCP18, C19orf81, DNAJB1, CYP26A1, GS1-600G8.4, MMRN1, NF1P10, HMOX1, NR5A2, KCNH2, ADGRB1, RNASEH1P2, ADGRG6, KIF1A, ARMC12, TP53TG3C, SEMA3D, KIF5A, XXBAC-BPG32J3.22, ABCG4,
CCDC92B, TBC1D3P1, PRR36, KISS1R, ZNF280A, TMEM183AP1, RP11-364B14.3, CLUHP5, PALM3, MYO1C, ACTL6B, GLDC, ATXN3L, ATP1A3, PIANP, CNN2, PPM1E, OLIG2, CLIC4P3, KCNC3, CNGA4, DEFB134, AC104073.1, MRPS36P5, RP11-673C5.1,
CITED1, MEIOB, SYN1, CACNG7, RP11-436H11.1, RP11-536C10.17, GAGE13, RP11-261B23.1, IGLON5, MBOAT7, RP11-641C17.2, CH507-9B2.5, EFNB3, CIB2, TOX, CUX2, NID1, MAGEA10, DRD5, TP53TG3GP, CARD18, MAP3K14, LINGO1, NIPSNAP1, RP11-178C3.8,
PPP1R1A, DPP3P2, INAFM1, PM20D1, SCAMP5, GNL1, TRIM9, CDRT15P10, MAB21L2, DUX4L9, TUBB4A, FECH, DUSP15, TUBB2B, APBB2, KIF5C, RBPMS2, MGARP, GNAT3, GJA3, DRD5P1, CT476828.21, CT476828.5, SAE1, CYP1D1P,
SNCB, TINAG, IGSF9B, HCRTR2, C2orf72, AC018755.16, KIF12, PCSK1N, REEP2, KCNQ2, CTD-2319I12.9, CTNNA3, DCAF7, DLX2, RP11-432M8.17, UQCRFS1P3, TCF15, ZNF705G, GNAQP1, SUMO1P1, MARK4, PRAC1, CT476828.20, NRTN, GP1BB,
MGAT3, BCORL1, UCHL1, CCDC63, TRIM48, NEBL, HOXC8, FAM171A2, SLC25A5P7, NKAIN1, ERBB4, LY6G6F, GAGE12C, GAGE12D, RP11-554D14.2, RP11-310K10.1, TOM1L2, C2orf69P1, SMPX, RP1-186E20.1, TRIML1, OR2H5P, NPAS1, CADM4, AC079987.2,
ACO2, TATDN2P3, CFAP77, PHF13, UGT2B27P, TUBB3, HTR6, TGIF2LX, HES6, RP11-655G22.2, SCGB3A2, ZNF849P, MYOZ2, GNAS, PANX3, RP11-565H13.3, CHCHD2P9, FBLL1, COL11A1, BOLA2P3, HBQ1, CEND1, RP11-746M1.2, ABCB10P3, CYFIP1,
SP3P, HPCA, NRGN, WLS, NF1P7, SH2B2, ZFHX2, GBX2, PPP2R5D, CRMP1, KB-1269D1.8, AC009477.7, SKIDA1, IGLV1-41, PLPP7, NMS, PAX3, MAGEA9B, XXBAC-BPG248L24.12, PARD6A, PDZD4, EVI5L, CDH18, LRRC3B, STXBP1

Transcription factor: SP9 (Sp9 transcription factor)
